# PD120751

Organism: Homo sapiens
Source: Probes & Drugs

Targets (9):
- BLM (BLM RecQ like helicase): biochemical pActivity 4.99
- L3MBTL1 (L3MBTL histone methyl-lysine binding protein 1): biochemical pActivity 4.75
- M1AAP: biochemical pActivity 4.11
- PKM (pyruvate kinase M1/2): biochemical pActivity 4.65
- POLB (DNA polymerase beta): biochemical pActivity 5.0
- RECQL (RecQ like helicase): biochemical pActivity 4.53
- SAE1 (SUMO1 activating enzyme subunit 1): biochemical pActivity 4.6
- TDP1 (tyrosyl-DNA phosphodiesterase 1): biochemical pActivity 4.35
- UBA2 (ubiquitin like modifier activating enzyme 2): biochemical pActivity 4.6
